Organism: Bos taurus
Source: Gene Ontology annotations
Aspect: molecular function
Further genes annotated only to more specific terms: 1585
Evidence codes: IEA electronic annotation; ISS sequence or structural similarity

Genes annotated directly (1):
- UCP1 (uncoupling protein 1): enables, IEA; ISS

GO term: purine ribonucleotide binding
Binding to a purine ribonucleotide, any compound consisting of a purine ribonucleoside that is esterified with (ortho)phosphate or an oligophosphate at any hydroxyl group on the ribose moiety.
Identifier: GO:0032555
Parent terms: is a purine nucleotide binding; is a ribonucleotide binding
Child terms with annotated genes: adenyl ribonucleotide binding (1251); guanyl ribonucleotide binding (350)
